Gene set: keratinocyte
Species: Homo sapiens
Database: Harmonizome dataset TISSUES Curated Tissue Protein Expression Evidence Scores
Description: Skin cell, of the keratinized layer of epidermis: its characteristic intermediate filament protein is cytokeratin. A cell of the stratum spinosum of the epidermis. (BRENDA Tissue and Enzyme Source Ontology, BTO_0000667)
Set type: tissue
Association: protein-tissue associations by integrating evidence from manual literature curation
Measurement: association by literature curation

Genes (139):
KRT10, CHRM5, SDR16C5, UBE3A, RBBP4, GDI1, PDIA3, TPM4, SPRR3, PSMA5, DEFB103B, ITGA6, KRT16, HNRNPH1, CELA1, KRTCAP2, FZD3, PNN, KRT19, DSC2, PI3, KRT7, VPS4A, NBL1, CNFN,
RAB11FIP5, APOBEC3B, TFDP2, CALU, CHRFAM7A, CSTA, DDX56, ZNF622, EEF1B2, ITGB6, WARS1, LAMA3, CXCL10, LTAP1, DSG1, SRI, MST1R, TPT1, TUBA1C, SPINK5, S100A2, CHRNA3, PTBP1, SPRR1B, PSMB2,
KRTCAP3, C6orf15, CASP14, S100A7, DEFB103A, SFN, KLK7, FGFR3, EPN3, YWHAB, ENTPD3, RDH16, AMPD3, CCNE2, CANX, APOBEC3A, SPRR1A, PADI3, CORO1A, CALR, PSMB4, DSC3, TPM3, DDR1, HNRNPH3,
SYPL1, STIP1, MELK, NRBF2, SPRR2E, PSME1, ENTPD2, RO60, ATIC, PPHLN1, CD44, ITGB3, FABP5, ATP2C1, UBE2Q1, LIPM, TWF2, BNC1, LIPN, S100A16, CXCL11, YWHAH, SERPINB1, EIF3A, ISL1,
HNRNPL, FLNB, CHRNA7, KRT6B, LAMC2, PSMB3, COL7A1, PRDX2, IL36G, TUBA1B, FLOT2, IVL, DST, EVPL, PLAAT4, TGM1, RNASE7, S100A8, S100A9, DHRS9, LIPK, TP63, FOXE1, PPL, ENTPD6,
NACC1, UBAP2L, RHEB, DDX11L8, CARMIL2, S100A10, GADD45GIP1, CXCL9, YWHAQ, PERP, S100A11, VAV3, DDX11, SPRR2D
